Organism: Homo sapiens
Source: miEAA, miRTarBase mature

microRNAs (16):
hsa-miR-335-5p, hsa-miR-376c-3p, hsa-miR-4773, hsa-miR-4789-3p, hsa-miR-548ac, hsa-miR-548ae-3p, hsa-miR-548ah-3p, hsa-miR-548aj-3p, hsa-miR-548am-3p, hsa-miR-548aq-3p, hsa-miR-548bb-3p, hsa-miR-548d-3p, hsa-miR-548h-3p, hsa-miR-548j-3p, hsa-miR-548x-3p, hsa-miR-548z

microRNA set: SNCB
